KLF4 (KLF transcription factor 4)
Homo sapiens, ChEA3, ReMap ChIP-seq library

Content: genes near the strongest ChIP-seq peaks of the factor, merged over experiments

Putative targets (1454):
MIR661, CIRBP, MIDN, ACTN4, ATP5F1D, CIRBP-AS1, CBARP, EPHA2, JUP, ZBTB7B, MIR5684, NEAT1, LENEP, PLCB3, JUNB, PPP1R14B, FLAD1, ZFP36, MIR4530, MIR23A, MIR27A, MIR24-2, MIR4258, FAM174C, CKS1B,
SHC1, UPK2, BCL9L, AHNAK, CRIP1, FKBP2, PLEKHG2, MIR4492, GPR137, CRIP2, NHERF1, ACTB, MIR3615, RHOF, UBC, TEDC1, MIR5188, LINC01089, ZNRD2, ZNRD2-DT, SETD1B, BCL3, FAM89B, PLEC, EHBP1L1,
LMNA, PDLIM2, PKP1, MEX3A, IER2, STX10, MIR8085, PRRT2, RN7SL688P, ADAM15, DCST1-AS1, PAGR1, LTBP3, RNF224, MALAT1, CYSRT1, MNT, MAZ, DCST1, DCST2, PRDX2, IRF2BPL, SLC34A3, MIR612, TMBIM1,
NR1D1, VEGFB, MIR6747, MYH9, RNF208, MED29, PAF1, KIFC2, RHOV, ZFTRAF1, MVP, EFNA4, RTN2, RNU6-384P, MIR6787, NANOS3, COMTD1, PPM1N, PHF23, GABARAP, CCDC85B, VASP, PYGO2, NPW, ZNF598,
FIBP, CLDN9, TLCD1, TRIB3, PTK6, RN7SL219P, CLCF1, PHLDA3, FOSL1, POLD4, AGRN, NEK8, RARA, MIR6827, FOXH1, ESYT1, ZC3H10, S100A3, RN7SKP239, ELP5, TUBB4B, CDC42EP1, DVL2, S100A5, HM13-AS1,
CTDNEP1, S100A4, PPP1R16A, ERCC1, RPL41, DNAJC4, S100A10, SLC16A3, SNORD4B, SNORD42A, TNFRSF12A, CLDN6, EEF1G, EFNA3, INF2, SNORD4A, NAB2, MIR4505, RNASEH2A, THOC6, BAD, HCFC1R1, RNU6-993P, ISG15, LINC02288,
NEMP1, SLC2A1-DT, SRMS, MIEN1, VDAC2, CTSW, LASP1, TECR, CENPB, CDC25B, ANXA2, SLC2A1, HES4, FNDC11, S100A6, SNORD42B, MIR4728, PLXNB2, SPEF1, TAGLN2, P3H4, HNRNPF, RPL23A, FKBP10, NHERF2,
SERTAD1, ITPR3, NAT9, MIR639, SLC38A12, CRACR2B, DNAJB1, RAB34, TSKU, PNPLA2, ID1, MYOF, NFE2L1, FOSB, GRB7, CLDN7, MAPK11, TRIP10, NDOR1, TMEM203, GPR108, SYNGR3, NOXO1, GFER, SDC4,
MIR6791, TPRN, MIR6513, EFEMP2, TRPT1, EHD1, MIR4316, TRAF4, GREP1, SERTAD3, KRT80, CPTP, INTS11, CBX4, NUDT22, PIEZO1, SPINT1-AS1, PUSL1, IL40, ACAP3, TAS1R3, MIR3193, RAB25, MIR6727, TONSL,
SPINT1, LINC02874, LINC00592, C19orf33, CNOT12, HSP90AB1, KCNN4, KCNK4, CIMIP2A, LINC01730, CD151, S100A2, MIR4710, COPZ2, NRSN2-AS1, RNU6-450P, MIR152, DSP, HSPB1, CEP170B, TNS4, SNORA52, CSRP1, LINC01977, MIR192,
PPDPF, ADISSP, ABALON, NRSN2, MIR194-2, BEST2, PA2G4, CBLC, KCNK7, PIDD1, RPLP2, LINC02870, AMOTL2, GPT, NECTIN4, MIR6808, MRPL24, RNU6-927P, CAPNS1, PBXIP1, PLK3, HR, CIC, TONSL-AS1, MIR21,
REEP4, EXOC3L4, IER5, SLC49A3, LINC00336, SH3PXD2A-AS1, SMAD7, KLF16, ARHGEF19-AS1, SEMA3B-AS1, SEMA3B, RARA-AS1, NAA80, HYAL3, ITGB7, TMC6, MIR4309, MIR324, MIR6893, PRCC, BHLHE40-AS1, PKMYT1, MIR194-2HG, ISG20L2, LRP1,
PER1, GUK1, LBHD2, C3, METTL25B, ZBTB7A, IFI35, CATSPERZ, C8orf58, STPG3, FSCN1, TRMT112, PRDX5, GTPBP1, FLNB, EMP1, ESRRA, TBL3, DBP, PROCA1, FXYD1, RNF223, FAAP20, DYNLT4, GADD45B,
MIR3917, C6orf132, CDK5, FXYD4, BHLHE40, RNA5SP429, RARG, JOSD1, HM13, EFNA2, SYT7, SLC4A2, RN7SL619P, MATCAP1, TMC8, SCYL1, BCL2L1, IFRD2, CDC42BPG, LGI4, GJC2, KLHDC9, MIR6726, STMN1, BTBD19,
FXYD7, LINC01629, LINC00963, NOL3, VAMP2, RPL27, SYS1, MIR6872, CRABP2, YIF1B, STPG3-AS1, MIR6887, CARD10, RHOD, KIF22, ASIC3, MSL1, BICDL2, SNORD3J, CDH1, ARMC7, NHSL3, SMAD3, ABCB8, VPS28,
LINC02323, RASSF1-AS1, VGF, MAP7D1, PEDS1-UBE2V1, SEC14L5, RAD9A, PEDS1, TRAPPC3, LTBP4, ESRP2, SYS1-DBNDD2, RPL18, SLC33A2, MIR4653, LAMTOR2, SPHK2, ABHD17A, SH3BP2, SSNA1, TFAP2A, ANAPC2, SMG9, MIR6883, TRIM7,
DLG4, LINC02004, KCNK6, NELFB, CD9, PRKCG, NOP53, ITPRIP, RN7SL499P, TRMT61A, GIPC1, ERF, SYNGR2, TRIM47, TUSC2, MIR4647, AP1S1, PLA2G15, RASSF1, MKNK2, BLOC1S4, ZMYND10-AS1, LSMEM2, CCDC88B, HYAL2,
BEST4, CFL1, RPS10P7, STAT6, ACOT7, EXOC3L1, LGALS2, UBQLN4, RNF151, CSNK1D, HYAL1, CCDC106, NIBAN2, LINC01011, NQO2, LRRC26, MIR3621, DVL1, NUTF2, BBC3, CENPT, HEXIM1, SLC25A22, PKM, FBXO31,
MIR7155, SKI, PRX, MIR6750, TGM2, PDXK, TMEM210, ATG9B, SLC29A1, C1orf116, TMEM107, E2F4, LGALS1, DEAF1, PANO1, FRMD8, MYADM, LINC01962, C11orf68, TOB1, SNORA78, FXYD3, SNORD118, MAPK12, CALY,
DRAP1, GTPBP3, ANO8, CXXC5-AS1, SNHG9, U2AF1L4, PSENEN, SLC16A5, SLC2A4, TSPAN14, RPS2, MIR181C, TMUB1, BORCS6, ANKRD9, KRTCAP2, IGFLR1, TOB1-AS1, INO80B-WBP1, INO80B, TRIM46, MIR5689HG, ZNF581, MAP1LC3B, MRFAP1L1,
ZNF580, TFAP2A-AS1, PLCD3, LIN37, MIR181D, PRSS8, FASTK, WBP1, PCGF3, CARHSP1, LINC00518, LINC01273, LRRC8E, ACBD4, U2AF2, ACADVL, TRIM41, IBA57-DT, AGAP3, EIF4A1, PFKFB2, MIR4638, CXXC5, HSF4, MANCR,
IBA57, MIR4669, VPS18, BIK, SACK1E, FBXL16, SNORA48, CKB, SSBP4, RNA5SP463, CCDC57, POLR2L, PPL, STK11, PIM3, SYT5, PRR36, ZBTB45, PERM1, EML2-AS1, MAMSTR, TSPAN4, KAT8, BAK1, MIR6773,
SNORD10, RN7SL385P, MARCHF9, HES7, SSH3, ARHGAP30, ZNF784, ZMYND10, KAZALD1, MIR330, PNKD, CDK4, SNORA64, MOGS, MIR7111, SNORA67, CCDC78, HAGHL, CA11, THAP11, MUS81, AAMP, TACR2, S100A16, GATAD2A,
TUBGCP2, ANTKMT, ELMO3, METRN, CCDC9, SLC35B2, EML2, SLCO4A1, CD68, ZNF865, MIR3190, ZNF511-PRAP1, RN7SL525P, EIF3K, CEBPB, ATP5ME, RPL10A, SPATA2L, NUAK2, TRIM28, SNORA10, MIR6821, PLP2, MT-TG, DBN1,
MT-ND3, MT-CO3, AP5S1, ZNF511, MT-ATP6, MT-ATP8, MT-TK, MT-TR, MT-ND4L, CEBPB-AS1, MT-CO2, MT-TD, MT-TS1, AHNAK2, LINC00677, MT-ND4, CAVIN1, CCAR2, DDX39A, MAP4K1, MT-CO1, MT-TY, MT-TC, MT-TN, MT-TA,
MT-TW, IGSF9, MT-ND2, MT-TM, MT-TQ, MT-TI, SCNN1D, DOT1L, H4C6, PAQR4, CDC42BPB, AP3D1, WBP2, PPOX, MIR5689, TNFAIP2, HEXIM2, MT-ND1, MT-TH, MT-TL1, ALOXE3, MT-TS2, DNAJB2, MT-TL2, NIT1,
MT-ND5, VPS37B, PFDN2, SH2D3A, KLF3-AS1, JAG1, PAXX, WDR24, CHD9, SSRP1, RN7SL356P, EDN1, FIZ1, KLF3, TUBA4A, CYB561D2, SLC39A4, NBEAL2, METTL27, MIR6749, MYL5, NPRL2, ETS2, SLC25A45, KRT7,
TUT1, RNU6-1238P, MARVELD1, SLURP2, NKILA, CTNND1, TM4SF1-AS1, OPTC, CARINH, TM4SF1, UBE2J2, TNRC18, LINC01786, NOL12, MAP2K7, SNCG, FBXL12, TENT5B, ZNF524, UBL5, LYNX1, MYMX, PGAP3, PYGB, LYNX1-SLURP2,
RN7SL836P, CAPN5, USP21, SOX12, TYMP, LINC02298, GSK3A, H4C7, CLIP2, RNU7-160P, SLC38A2, SCO2, H1-3, SBNO2, S100A14, DNAAF3, ZNF213, MIR6829, GRINA, CFAP45, MT-RNR2, EGLN2, MPDU1, LCNL1, MT-TV,
VPS9D1-AS1, STN1, MIR4259, LINC01775, ADIRF, MEF2D, EFNA1, FXYD5, SERPINB6, LLGL2, SACK1C, LAMA5, CLIC3, MT-ND6, HDGF, ZNF213-AS1, BTBD18, PMEPA1, MT-TE, MT-CYB, CPSF1, MIR328, ARHGEF19, MIR6088, SNORD38A,
GSN-AS1, LIF, RASIP1, CCDC12, MIR6835, H3C7, UVSSA, TSPO, ZFP36L2, PRR7-AS1, SLC12A9-AS1, MMRN2, MYL6B, HK2, PRR7, CIMAP1B, PTGDS, CLBA1, NDUFB10, PAQR7, TOR2A, CYB561, MT-RNR1, MT-TF, MUC1,
PADI1, MRPL53, H2BC9, TRADD, MIR3619, H3C6, LIF-AS1, UCKL1, EHD2, RALGDS, DEDD2, ZNF526, SPACA6-AS1, F11R, SPACA6, SNORD46, SFN, MIR125A, BCKDK, JMJD8, SPRYD3, ADAMTSL4-AS1, ELF3-AS1, LYPD3, MT-TT,
CATSPERG, SCAMP4, MIRLET7E, UNC13D, MIR99B, LINC01816, DPM2, MT-TP, ANXA3, PRSS36, ADAT3, FBXL8, KCTD11, KLF9, AGAP11, FAM174B, MIR6807, MCAT, ARL2, ARL2-SNX15, IMP3, SNORD55, SDC1, PLEKHG3, LINC01126,
SNX33, UFC1, LY6D, RN7SL600P, ZNF217, SENP3-EIF4A1, TMEM115, TUBB3, CEND1, TPT1, ADIRF-AS1, TPT1-AS1, POLR2I, CYP27B1, HMGA1, TMEM91, PRKD2, SMIM29, PDLIM7, SFTPC, RN7SL473P, MARK4, GEMIN7, RPS8, B4GALT3,
VAT1, TMEM95, SACK1C-AS1, LGI3, EPN1, P2RX3, PRAP1, PSD, KLK9, ANKRD13D, EIF6, MRGBP, NCAPH2, GASAL1, UCKL1-AS1, ZNF276, LMF2, GNB1, RND2, MCL1, SPRY4-AS1, SENP3, H2AC8, STOML2, RTKN,
GUCA1A, SPRY4, H2BC8, PPP1R37, MIR6757, PDXP, SLC50A1, RNPEPL1, TMEM223, PTMS, GEMIN7-AS1, MIR6514, RPL23, VPS9D1, YBX2, KLK8, RPL3L, FAM131A, VEZF1, TNFRSF1A, MIR6748, PRICKLE3, TGFB1, HES2, PIGO,
SPAG7, SEMA4A, TUFT1, EIF1, FBXL15, ANKMY1, ZNF296, REXO1, PLEKHN1, LAMA5-AS1, FEM1B, ESPN, LINC02692, TMEM179B, TRIP6, ORAI3, MIR6879, CIAO3, CUEDC1, MIR92B, MC1R, HSPB6, COL1A1, RECQL4, PROSER3,
SNORD66, MLF2, GIPR, RAB4B-EGLN2, LRRC14, TM7SF2, ITGB4, RAB4B, SGCA, CTDSP1, DMKN, RN7SL391P, TBCB, STOML1, JADE2, AURKB, ITPKC, PML, MIR26B, KRT17, MED24, PLAU, ENTPD8, S100P, EEF1AKMT3,
ZBTB42, MIR5787, FOSL2, AKT1, DEDD, OR6S1, RNA5SP44, MIR6864, MYEOV, VWA1, LINC01770, COQ8B, IZUMO1, KLF6, LINC02280, CFAP58-DT, BAHCC1, DUSP1, MIR6875, CACNB1, MIR6865, MIR554, HNRNPL, CDC6, USF1,
COX7A1, TMEM80, RBCK1, YWHAZ, STUB1, PTTG1IP, COASY, H4C4, SNORD23, AVPI1, CFAP58, LINC00324, TNNI3, FUS, LINC02205, PFN1, ZNF436-AS1, RPS16, ENO3, SNORA21, TSPAN15, KLK10, ITGA3, FBXL18, LOXL1-AS1,
PLLP, LGALS3, FOXO6, MIR3188, ZNF436, MIR6849, NOTCH1, H3C4, FOS, LYPD2, NALT1, MIR4674, ANXA11, DPM3, MIR1234, TBC1D17, PTP4A2, CSTB, MIR4740, ARID3A, PPP1R14D, ZBED11, FBXL5, H2AC7, CHMP2A,
GIT1, RNU5E-6P, SUPT5H, SNORA31, JUND, H2BC7, SPTLC2, RN7SL2, ZNF512B, ADAM8, GGA1, FBXL19-AS1, ELF3, CORO1C, METTL1, CNPY4, TAF6, NUMBL, DUSP28, FBXL19, MMP25, MIR153-1, C1QTNF12, MAGIX, EMD,
NAT16, TNFSF13, RMND5B, SCRT1, EPS8L2, CDT1, PTOV1-AS2, ARL4D, ISOC2, CELSR2, PCBP1-AS1, FLII, CUEDC2, VAMP5, PKN1, H4C5, SETD1A, TRIM65, HSD17B1, ALDH3B1, MIR642A, TSTD1, PNKP, ALDH16A1, PIP5KL1,
PIH1D1, TSC2, RPL10, SNX15, ZNHIT2, BTBD2, MDP1, RNU6-195P, AKT1S1, LINC02481, MBLAC1, TINF2, DDIT4, GNAI2, RPL19, KLHL17, IFFO2, SOX15, FGFRL1, ITPA, DDRGK1, HSPG2, ZNF205, VESTAR, MLX,
RALB, MIR202HG, MIR6076, P2RY2, ECE1, RN7SL126P, DDIT4-AS1, SLC52A2, SLC27A5, PARD6B, TTC31, PPP1R35, MIR202, CATSPERQ, ANKRD13B, RECQL5, PTRH1, FLNA, PTPRU, PRR19, SNORD96A, CHMP4A, SAP30BP, KMT2B, IRF1,
RNU6-1137P, MXRA8, PELATON, TGFBR3L, NOC2L, F12, MIEF2, NTHL1, RDH5, ULK1, KREMEN2, CCDC142, SREBF1, SNORD95, GPR132, KDM6B, C19orf25, ISG20, TMEM198, CHPF, LOXL1, NFATC2IP, PNMA1, NEDD8, GMPR2,
ELOVL1, NEDD8-MDP1, KYAT1, PCDH1, RNF19B, LINC01270, MZB1, NECTIN1, ADSS1, CD63, GRIN1, NXF1, CBX8, PLA2G6, NEURL4, MIR6734, IRF2BP2, CEP55, PACSIN3, GPS2, CCDC51, MIR647, TMA7, ZCWPW1, FBXL6,
STAT3, AGAP2, GET3, H4C2, ACTN1, LRRC8A, LMNB2, H2BC6, SELENOH, MEPCE, EIF5A, FUT2, PRR34, TTLL1, PIN1, ATRIP, MMP24OS, ISYNA1, MIRLET7BHG, SNORA21B, EZR, MIR7114, RHBDL1, MIR4648, PRR34-AS1,
ZNF846, SNORA70, NOTCH3, MIR939, VAV1, MAFF, TRNP1, ACTN1-DT, BCAT2, MTA2, CD248, MYL6, EIF4G1, HES1, ACAP1, NKPD1, MIR1914, THRA, RNU6-244P, H3C2, NUDT18, EDC4, TNS2, COPZ1, NFE2,
IER5L, B3GALT6, SPACA4, KISS1R, GRK6, LINC01970, PLEKHG6, H2BC5, MIR1282, CDK2, LINC00857, EZR-AS1, SDF4, MIR4749, VAMP8, GGCX, ZDHHC7, RPS6KA4, S100A1, ZNF319, USB1, MRPL55, H2AC4, TEAD3, H2BC12,
SLC23A1, BMP1, TMEM51-AS2, LAMB2, MYO15B, TSSK4, H2AC12, TAF6L, MSLN, RN7SL541P, OVOL3, ZNF579, MIR3143, SOCS3, LINC02166, ATF4, UNC93B1, URM1, VIM, DHRS1, NOP9, LINC00659, ITGA7, NDRG1, BLOC1S1,
LAG3, MIR146B, PROB1, C10orf55, USP19, INTS5, ZSWIM6, UBE2M, RNU6-470P, MRPS18A, HYPK, CSKMT, UBE2C, C11orf98, SNORA57, N4BP3, PSRC1, H3C3, RNU7-14P, MXI1, VIM-AS1, H2BC3, MZF1-AS1, SYTL1, EPB41L1,
FUT1, PAFAH1B3, OGFR, H1-4, RAC3, TSEN54, VKORC1, H3C8, H4C9, TMEM184A, NFKBIE, KLC1, FERMT3, SLC25A11, PCBP2, CDC20, FGF21, PWWP2B, LRRC45, R3HDM4, SH3BP1, CENPX, SNAPC2, TOB2, HRC,
RNF167, ITGB2-AS1, NT5C, ABHD8, ANKRD40, MECR, PAK4, ZNF628, RACK1, H2BC10, OGA, SLCO4A1-AS1, SLC17A7, KCNIP2-AS1, OGFR-AS1, ATG2A, TMEM105, H4C1, TRIR, ATP1B1, TM9SF1, MRPL49, C1orf35, TBC1D10C, RHOT2,
LRRC25, MIR320E, ATP2B4, CASKIN2, REEP6, PCSK4, LTB4R2, SLC27A4, S100A13, RABEP2, PPP2R5B, BCL2L2, RABGGTA, RPS21, MYRF, LTBR, PTOV1-AS1, IPO4, HOMEZ, KRT18, MIR3132, BAG5, PDK2, KRT7-AS, GANAB,
KMT2D, ZMIZ1, FAU, TRIB1, MIA, MIA-RAB4B, CDHR2, DDA1, TCHP, SCAF1, COA8, TMEM278, TRABD2A, H3C1, PFN3, PCBP1, ZMIZ1-AS1, SIGIRR, DGAT1, LINC00910, MTCH1, RRAS, RNU6-608P, ARL5C, TPM1-AS,
RNA5SP155, LINC00111, MPG, ATOSB, UQCC3, NECTIN2, KRT8, NTMT1, SLURP1, HPN-AS1, H1-2, ADCK5, MIR4257, RHBDF1, DCAF11, SLC35G6, PTOV1, LRP1-AS, PMEL, LINC00705, TNNT1, FUOM, NRL, IQCJ-SCHIP1-AS1, NCOR2,
MAP3K11, RN7SL685P, CATSPERH, NDST1-AS1, RHOB, EML3, VPS51, SERINC4, NDST1, LRRC24, SERPINE1, CLCN2, FBXL9P, KRT16, TMEM208, HDAC10, POLR2H, FLYWCH2, H4C8, ROM1, PIP4K2C, RIN1, BFSP1, ABCA7, DSTN,
KLK11, H2AC11, NDUFS2, FANCG
